# E2F6 (E2F transcription factor 6)

Organism: Homo sapiens
Source: TransmiR v3, ChIP-seq

Level 1: binding at a predicted promoter (335):
hsa-mir-6090 hsa-mir-8078 hsa-mir-6803 hsa-mir-4683 hsa-mir-3150b hsa-mir-4464 hsa-mir-635 hsa-mir-578 hsa-mir-144 hsa-mir-9903 hsa-mir-12128 hsa-mir-5684 hsa-mir-3185 hsa-mir-4734 hsa-mir-28 hsa-mir-10397 hsa-mir-301a hsa-mir-3180-5 hsa-mir-4681 hsa-mir-342 hsa-mir-548v hsa-mir-6842 hsa-mir-3616 hsa-mir-6859-1 hsa-mir-5004
hsa-mir-5047 hsa-mir-3619 hsa-mir-9851 hsa-mir-4799 hsa-mir-4540 hsa-mir-7846 hsa-mir-3978 hsa-mir-10395 hsa-mir-1247 hsa-mir-6743 hsa-mir-12124 hsa-mir-6804 hsa-mir-6805 hsa-mir-7976 hsa-mir-548al hsa-mir-9-2 hsa-mir-6755 hsa-mir-10400 hsa-mir-4309 hsa-mir-4698 hsa-mir-3908 hsa-mir-6786 hsa-mir-6765 hsa-mir-12136 hsa-mir-33b
hsa-mir-634 hsa-mir-3180-3 hsa-mir-4525 hsa-mir-4492 hsa-mir-6788 hsa-mir-3165 hsa-mir-212 hsa-mir-6756 hsa-mir-6861 hsa-mir-24-1 hsa-mir-12127 hsa-mir-32 hsa-mir-12114 hsa-mir-613 hsa-mir-4256 hsa-mir-6081 hsa-mir-3612 hsa-mir-1205 hsa-mir-4476 hsa-mir-4801 hsa-mir-6890 hsa-mir-4767 hsa-mir-9-1 hsa-mir-197 hsa-mir-4710
hsa-mir-6730 hsa-mir-4638 hsa-mir-4451 hsa-mir-4696 hsa-mir-375 hsa-mir-4705 hsa-mir-6131 hsa-mir-3665 hsa-mir-8075 hsa-mir-6787 hsa-mir-1302-3 hsa-mir-12122 hsa-mir-3125 hsa-mir-1231 hsa-mir-10a hsa-mir-4508 hsa-mir-7156 hsa-mir-1271 hsa-mir-490 hsa-mir-151b hsa-mir-4505 hsa-mir-548ax hsa-mir-3913-2 hsa-mir-320b-1 hsa-mir-4314
hsa-mir-7845 hsa-mir-6721 hsa-mir-3913-1 hsa-mir-922 hsa-mir-3921 hsa-mir-3174 hsa-mir-1249 hsa-mir-3180-2 hsa-mir-1272 hsa-mir-6825 hsa-mir-639 hsa-mir-3714 hsa-mir-5572 hsa-mir-4691 hsa-mir-661 hsa-mir-4716 hsa-mir-4645 hsa-mir-564 hsa-mir-190a hsa-mir-4730 hsa-mir-7-2 hsa-mir-4754 hsa-mir-193b hsa-mir-8065 hsa-mir-4520-2
hsa-mir-636 hsa-mir-146b hsa-mir-1304 hsa-mir-5692c-2 hsa-mir-365a hsa-mir-6791 hsa-mir-12130 hsa-mir-3178 hsa-mir-12116 hsa-mir-4441 hsa-mir-1206 hsa-mir-1225 hsa-mir-181a-2 hsa-mir-6802 hsa-mir-4667 hsa-mir-8063 hsa-mir-378i hsa-mir-548aw hsa-mir-663a hsa-mir-3648-2 hsa-mir-4671 hsa-mir-3671 hsa-mir-3162 hsa-mir-5691 hsa-mir-12129
hsa-mir-943 hsa-mir-1179 hsa-mir-4726 hsa-mir-6815 hsa-mir-6511a-2 hsa-mir-605 hsa-mir-6770-2 hsa-mir-3143 hsa-mir-3180-1 hsa-mir-12125 hsa-mir-508 hsa-mir-5089 hsa-mir-8077 hsa-mir-6773 hsa-mir-5586 hsa-mir-4674 hsa-mir-6864 hsa-mir-5707 hsa-mir-8072 hsa-mir-4660 hsa-mir-6784 hsa-mir-132 hsa-mir-7853 hsa-mir-4706 hsa-mir-1260b
hsa-mir-1292 hsa-mir-6068 hsa-mir-7157 hsa-mir-4749 hsa-mir-548f-3 hsa-mir-1909 hsa-mir-10393 hsa-mir-4267 hsa-mir-4666a hsa-mir-3649 hsa-mir-5584 hsa-mir-3166 hsa-mir-7705 hsa-mir-1184-2 hsa-mir-27b hsa-mir-1301 hsa-mir-10398 hsa-mir-23c hsa-mir-1234 hsa-mir-1255b-2 hsa-mir-10396a hsa-mir-4732 hsa-mir-4496 hsa-mir-128-2 hsa-mir-103a-2
hsa-mir-1184-1 hsa-mir-612 hsa-mir-4442 hsa-mir-7978 hsa-mir-8083 hsa-mir-6737 hsa-mir-942 hsa-mir-718 hsa-mir-4803 hsa-mir-497 hsa-mir-6089-1 hsa-mir-2355 hsa-mir-3679 hsa-mir-6754 hsa-mir-21 hsa-mir-12121 hsa-mir-4797 hsa-mir-1184-3 hsa-mir-6785 hsa-mir-6080 hsa-mir-550a-3 hsa-mir-6769a hsa-mir-649 hsa-mir-4804 hsa-mir-138-1
hsa-mir-10522 hsa-mir-1229 hsa-mir-3161 hsa-mir-10394 hsa-mir-10525 hsa-mir-2681 hsa-mir-4488 hsa-mir-5692b hsa-mir-3137 hsa-mir-6859-2 hsa-mir-1537 hsa-mir-4677 hsa-mir-6731 hsa-mir-937 hsa-mir-3064 hsa-mir-2467 hsa-mir-6796 hsa-mir-181b-2 hsa-mir-6742 hsa-mir-185 hsa-mir-3919 hsa-mir-6858 hsa-mir-6880 hsa-mir-6077 hsa-mir-4741
hsa-mir-5696 hsa-mir-563 hsa-mir-7-1 hsa-mir-454 hsa-mir-6821 hsa-mir-335 hsa-mir-7152 hsa-mir-9-3 hsa-mir-6841 hsa-mir-651 hsa-mir-4325 hsa-mir-675 hsa-mir-548n hsa-mir-5093 hsa-mir-451a hsa-mir-135b hsa-mir-5194 hsa-mir-652 hsa-mir-1302-10 hsa-mir-3183 hsa-mir-26a-1 hsa-mir-1228 hsa-mir-4466 hsa-mir-128-1 hsa-mir-3135a
hsa-mir-4306 hsa-mir-6823 hsa-mir-7112 hsa-mir-23b hsa-mir-5087 hsa-mir-548av hsa-mir-4746 hsa-mir-195 hsa-mir-4486 hsa-mir-4687 hsa-mir-4277 hsa-mir-10399 hsa-mir-219a-1 hsa-mir-330 hsa-mir-10523 hsa-mir-3194 hsa-mir-6865 hsa-mir-6777 hsa-mir-1207 hsa-mir-6717 hsa-mir-4260 hsa-mir-3134 hsa-mir-6716 hsa-mir-4712 hsa-mir-4514
hsa-mir-7113 hsa-mir-4530 hsa-mir-4669 hsa-mir-4479 hsa-mir-4440 hsa-mir-3202-1 hsa-mir-31 hsa-mir-10392 hsa-mir-554 hsa-mir-33a hsa-mir-1199 hsa-mir-7155 hsa-mir-5787 hsa-mir-3975 hsa-mir-9986 hsa-mir-3167 hsa-mir-4758 hsa-mir-4636 hsa-mir-4322 hsa-mir-486-1 hsa-mir-101-1 hsa-mir-505 hsa-mir-139 hsa-mir-107 hsa-mir-3180-4
hsa-mir-124-1 hsa-mir-4762 hsa-mir-1284 hsa-mir-1183 hsa-mir-6719 hsa-mir-1303 hsa-mir-4304 hsa-mir-3943 hsa-mir-4659b hsa-mir-3199-2

Level 2: binding at a promoter supported by high-throughput data (469):
hsa-let-7a-1, hsa-let-7a-3, hsa-let-7b, hsa-let-7d, hsa-let-7f-1, hsa-let-7i, hsa-mir-101-2, hsa-mir-106b, hsa-mir-1178, hsa-mir-1181, hsa-mir-1182, hsa-mir-1200, hsa-mir-1203, hsa-mir-1204, hsa-mir-1226, hsa-mir-1227, hsa-mir-1233-1, hsa-mir-1233-2, hsa-mir-1236, hsa-mir-1237, hsa-mir-124-3, hsa-mir-1244-1, hsa-mir-1248, hsa-mir-1254-1, hsa-mir-1256,
hsa-mir-1258, hsa-mir-1264, hsa-mir-1266, hsa-mir-1267, hsa-mir-1268b, hsa-mir-1273c, hsa-mir-1273d, hsa-mir-1273f, hsa-mir-1273g, hsa-mir-1278, hsa-mir-1285-1, hsa-mir-1286, hsa-mir-1289-1, hsa-mir-1289-2, hsa-mir-1290, hsa-mir-1293, hsa-mir-1294, hsa-mir-1296, hsa-mir-1298, hsa-mir-1302-5, hsa-mir-1306, hsa-mir-1307, hsa-mir-130a, hsa-mir-130b, hsa-mir-1322,
hsa-mir-140, hsa-mir-1469, hsa-mir-148a, hsa-mir-149, hsa-mir-151a, hsa-mir-153-2, hsa-mir-1539, hsa-mir-155, hsa-mir-15a, hsa-mir-16-1, hsa-mir-17, hsa-mir-1825, hsa-mir-188, hsa-mir-18a, hsa-mir-1908, hsa-mir-1910, hsa-mir-1911, hsa-mir-1912, hsa-mir-1914, hsa-mir-193a, hsa-mir-196a-1, hsa-mir-19a, hsa-mir-19b-1, hsa-mir-20a, hsa-mir-210,
hsa-mir-2110, hsa-mir-2116, hsa-mir-224, hsa-mir-2276, hsa-mir-2277, hsa-mir-2278, hsa-mir-25, hsa-mir-26b, hsa-mir-2909, hsa-mir-29b-2, hsa-mir-29c, hsa-mir-301b, hsa-mir-30b, hsa-mir-30c-1, hsa-mir-30d, hsa-mir-30e, hsa-mir-3115, hsa-mir-3120, hsa-mir-3121, hsa-mir-3122, hsa-mir-3127, hsa-mir-3128, hsa-mir-3130-2, hsa-mir-3132, hsa-mir-3133,
hsa-mir-3138, hsa-mir-3140, hsa-mir-3146, hsa-mir-3150a, hsa-mir-3152, hsa-mir-3155a, hsa-mir-3163, hsa-mir-3170, hsa-mir-3173, hsa-mir-3176, hsa-mir-3177, hsa-mir-3179-1, hsa-mir-3179-4, hsa-mir-3191, hsa-mir-3198-2, hsa-mir-320b-2, hsa-mir-324, hsa-mir-339, hsa-mir-340, hsa-mir-3605, hsa-mir-3609, hsa-mir-3610, hsa-mir-3613, hsa-mir-3614, hsa-mir-3618,
hsa-mir-362, hsa-mir-3620, hsa-mir-3621, hsa-mir-3651, hsa-mir-3652, hsa-mir-3654, hsa-mir-3657, hsa-mir-3658, hsa-mir-3659, hsa-mir-365b, hsa-mir-3662, hsa-mir-3675, hsa-mir-3677, hsa-mir-3680-1, hsa-mir-3680-2, hsa-mir-3684, hsa-mir-3686, hsa-mir-3691, hsa-mir-3692, hsa-mir-378a, hsa-mir-378d-2, hsa-mir-378e, hsa-mir-3909, hsa-mir-3912, hsa-mir-3916,
hsa-mir-3917, hsa-mir-3920, hsa-mir-3936, hsa-mir-3939, hsa-mir-3940, hsa-mir-3941, hsa-mir-3942, hsa-mir-3973, hsa-mir-424, hsa-mir-4254, hsa-mir-4257, hsa-mir-4258, hsa-mir-4259, hsa-mir-4263, hsa-mir-4281, hsa-mir-4285, hsa-mir-4292, hsa-mir-4295, hsa-mir-4315-1, hsa-mir-4315-2, hsa-mir-4324, hsa-mir-4424, hsa-mir-4434, hsa-mir-4436b-1, hsa-mir-4436b-2,
hsa-mir-4444-1, hsa-mir-4447, hsa-mir-4448, hsa-mir-4449, hsa-mir-4452, hsa-mir-4453, hsa-mir-4458, hsa-mir-4459, hsa-mir-4467, hsa-mir-4470, hsa-mir-448, hsa-mir-4482, hsa-mir-4485, hsa-mir-4489, hsa-mir-4498, hsa-mir-4499, hsa-mir-449a, hsa-mir-449b, hsa-mir-449c, hsa-mir-4503, hsa-mir-4504, hsa-mir-450a-1, hsa-mir-450a-2, hsa-mir-450b, hsa-mir-4511,
hsa-mir-4515, hsa-mir-4517, hsa-mir-4519, hsa-mir-452, hsa-mir-4632, hsa-mir-4633, hsa-mir-4635, hsa-mir-4637, hsa-mir-4639, hsa-mir-4641, hsa-mir-4642, hsa-mir-4644, hsa-mir-4647, hsa-mir-4648, hsa-mir-4651, hsa-mir-4653, hsa-mir-4654, hsa-mir-4657, hsa-mir-4659a, hsa-mir-4663, hsa-mir-4664, hsa-mir-4672, hsa-mir-4673, hsa-mir-4680, hsa-mir-4685,
hsa-mir-4688, hsa-mir-4695, hsa-mir-4707, hsa-mir-4714, hsa-mir-4720, hsa-mir-4722, hsa-mir-4723, hsa-mir-4725, hsa-mir-4727, hsa-mir-4729, hsa-mir-4731, hsa-mir-4738, hsa-mir-4742, hsa-mir-4744, hsa-mir-4745, hsa-mir-4747, hsa-mir-4748, hsa-mir-4751, hsa-mir-4755, hsa-mir-4761, hsa-mir-4763, hsa-mir-4764, hsa-mir-4765, hsa-mir-4766, hsa-mir-4774,
hsa-mir-4775, hsa-mir-4777, hsa-mir-4779, hsa-mir-4781, hsa-mir-4782, hsa-mir-4784, hsa-mir-4787, hsa-mir-4793, hsa-mir-4800, hsa-mir-491, hsa-mir-5000, hsa-mir-5001, hsa-mir-5003, hsa-mir-5006, hsa-mir-5008, hsa-mir-5009, hsa-mir-500a, hsa-mir-500b, hsa-mir-501, hsa-mir-5010, hsa-mir-502, hsa-mir-503, hsa-mir-504, hsa-mir-5090, hsa-mir-5091,
hsa-mir-5094, hsa-mir-5095, hsa-mir-5096, hsa-mir-5189, hsa-mir-5191, hsa-mir-532, hsa-mir-542, hsa-mir-544b, hsa-mir-548a-3, hsa-mir-548ac, hsa-mir-548aq, hsa-mir-548ar, hsa-mir-548at, hsa-mir-548b, hsa-mir-548bb, hsa-mir-548d-1, hsa-mir-548h-3, hsa-mir-548l, hsa-mir-548s, hsa-mir-548u, hsa-mir-550a-1, hsa-mir-550a-2, hsa-mir-556, hsa-mir-558, hsa-mir-5581,
hsa-mir-5582, hsa-mir-5587, hsa-mir-5588, hsa-mir-559, hsa-mir-561, hsa-mir-562, hsa-mir-566, hsa-mir-567, hsa-mir-5688, hsa-mir-5690, hsa-mir-5695, hsa-mir-5698, hsa-mir-5706, hsa-mir-574, hsa-mir-576, hsa-mir-577, hsa-mir-579, hsa-mir-580, hsa-mir-581, hsa-mir-584, hsa-mir-586, hsa-mir-589, hsa-mir-590, hsa-mir-591, hsa-mir-592,
hsa-mir-593, hsa-mir-595, hsa-mir-600, hsa-mir-601, hsa-mir-607, hsa-mir-6070, hsa-mir-6075, hsa-mir-6079, hsa-mir-608, hsa-mir-6084, hsa-mir-609, hsa-mir-611, hsa-mir-6124, hsa-mir-6132, hsa-mir-6133, hsa-mir-614, hsa-mir-619, hsa-mir-621, hsa-mir-625, hsa-mir-626, hsa-mir-628, hsa-mir-629, hsa-mir-638, hsa-mir-640, hsa-mir-643,
hsa-mir-647, hsa-mir-648, hsa-mir-6501, hsa-mir-6502, hsa-mir-6504, hsa-mir-6508, hsa-mir-6511a-1, hsa-mir-6511b-1, hsa-mir-6511b-2, hsa-mir-6512, hsa-mir-6513, hsa-mir-6515, hsa-mir-6516, hsa-mir-658, hsa-mir-659, hsa-mir-660, hsa-mir-664a, hsa-mir-664b, hsa-mir-6726, hsa-mir-6727, hsa-mir-6728, hsa-mir-6729, hsa-mir-6732, hsa-mir-6733, hsa-mir-6734,
hsa-mir-6739, hsa-mir-6741, hsa-mir-6745, hsa-mir-6746, hsa-mir-6748, hsa-mir-6752, hsa-mir-6753, hsa-mir-6759, hsa-mir-676, hsa-mir-6763, hsa-mir-6767, hsa-mir-6768, hsa-mir-6770-1, hsa-mir-6770-3, hsa-mir-6772, hsa-mir-6774, hsa-mir-6775, hsa-mir-6776, hsa-mir-6778, hsa-mir-6780a, hsa-mir-6780b, hsa-mir-6783, hsa-mir-6789, hsa-mir-6793, hsa-mir-6797,
hsa-mir-6800, hsa-mir-6806, hsa-mir-6807, hsa-mir-6811, hsa-mir-6812, hsa-mir-6813, hsa-mir-6816, hsa-mir-6817, hsa-mir-6828, hsa-mir-6829, hsa-mir-6830, hsa-mir-6831, hsa-mir-6832, hsa-mir-6833, hsa-mir-6835, hsa-mir-6836, hsa-mir-6837, hsa-mir-6838, hsa-mir-6839, hsa-mir-6840, hsa-mir-6844, hsa-mir-6845, hsa-mir-6846, hsa-mir-6848, hsa-mir-6849,
hsa-mir-6856, hsa-mir-6857, hsa-mir-6859-3, hsa-mir-6862-1, hsa-mir-6862-2, hsa-mir-6866, hsa-mir-6867, hsa-mir-6868, hsa-mir-6869, hsa-mir-6874, hsa-mir-6875, hsa-mir-6878, hsa-mir-6879, hsa-mir-6882, hsa-mir-6883, hsa-mir-6888, hsa-mir-6889, hsa-mir-6892, hsa-mir-6893, hsa-mir-7106, hsa-mir-7107, hsa-mir-7108, hsa-mir-7110, hsa-mir-7111, hsa-mir-7114,
hsa-mir-7150, hsa-mir-7161, hsa-mir-760, hsa-mir-762, hsa-mir-764, hsa-mir-765, hsa-mir-7706, hsa-mir-7843, hsa-mir-7854, hsa-mir-8055, hsa-mir-8057, hsa-mir-877, hsa-mir-921, hsa-mir-92a-1, hsa-mir-92b, hsa-mir-93, hsa-mir-939, hsa-mir-940, hsa-mir-95
